Gene set: PMC3337621 F2
Species: Homo sapiens
Database: Enrichr library PFOCR Pathways 2023
Study: PMC3337621
Set type: genes read from a pathway figure of a published paper
Resource: https://pfocr.wikipathways.org/

Genes (9):
FOXP3, MAL, CD28, MYD88, PTEN, TYR, IL6, CD2, PI3
